Organism: Mus musculus
Source: MSigDB 2026.2.Mm, Mammalian Phenotype Ontology

Members (32):
Adam7, Agpat2, Bmp5, Bmp8a, Ccr1, Cebpb, Clec4d, Ctsl, Cybb, Esr1, Hr, Il13, Il1rl1, Il1rn, Il21r, Il23a, Il31ra, Il4, Il4ra, Il5, Il9, Mfge8, Ncf1, Oma1, Rc3h1,
Rgs16, Scd1, Spag11a, Spp1, Tnfrsf1a, Tpx2, Zc3h12a

Set: MP_GRANULOMATOUS_INFLAMMATION
chronic inflammation resulting from the failure of the acute inflammatory response and persistence of the injurious agent; characterized by a central area of macrophages, often fused into giant cells, and surrounded by T cells
Exact source: MP:0002500
